ABalapaapp
Caenorhabditis elegans, Alliance of Genome Resources curated wild-type expression

embryonic cell

Identifier: WBbt:0006504
Parent terms: is a embryonic cell

Genes expressed here (2):
- elt-6 (Transcription factor elt-6): (Nematoda Life Stage, in situ reporter) PMID:11532911
- egl-18 (Putative transcription factor egl-18): (Nematoda Life Stage, in situ reporter) PMID:11532911
